# EBP

Organism: Homo sapiens
Source: Harmonizome dataset Pathway Commons Protein-Protein Interactions
Set type: interacting protein
Association: protein-protein associations from low-throughput or high-throughput protein-protein interaction data
Measurement: association by data aggregation

emopamil binding protein (sterol isomerase). The protein encoded by this gene is an integral membrane protein of the endoplasmic reticulum. It is a high affinity binding protein for the antiischemic phenylalkylamine Ca2+ antagonist [3H]emopamil and the photoaffinity label [3H]azidopamil. It is similar to sigma receptors and may be a member of a superfamily of high affinity drug-binding proteins in the endoplasmic reticulum of different tissues. This protein shares structural features with bacterial and eukaryontic drug transporting proteins. It has four putative transmembrane segments and contains two conserved glutamate residues which may be involved in the transport of cationic amphiphilics. Another prominent feature of this protein is its high content of aromatic amino acid residues (>23%) in its transmembrane segments. These aromatic amino acid residues have been suggested to be involved in the drug transport by the P-glycoprotein. Mutations in this gene cause Chondrodysplasia punctata 2 (CDPX2; also known as Conradi-Hunermann syndrome). [provided by RefSeq, Jul 2008] (NCBI Entrez Gene Database, 10682)

Genes (9):
UBC, ELAVL1, E2F1, VKORC1, TAF1, EBPL, MITF, APP, ESRRG

Link: http://www.ncbi.nlm.nih.gov/gene/10682
